Organism: Homo sapiens
Source: Harmonizome dataset COSMIC Cell Line Gene CNV Profiles
Set type: cell line
Association: gene-cell line associations by copy number variation of gene across cell lines
Measurement: copy number variation by microarray

High copy number (20):
- HHLA1 (HHLA1 neighbor of OC90)
- OC90 (otoconin 90)
- EFR3A (EFR3 homolog A)
- ADCY8 (adenylate cyclase 8)
- CCDC26 (CCDC26 long non-coding RNA)
- MIR1206 (microRNA 1206)
- MIR1207 (microRNA 1207)
- MIR1205 (microRNA 1205)
- MIR1208 (microRNA 1208)
- LINC02912 (long independently transcribed non-coding RNA 2912)
- POU5F1B (POU class 5 homeobox 1B)
- SLA (Src like adaptor)
- HPYR1 (Helicobacter pylori responsive 1)
- DNAAF11 (dynein axonemal assembly factor 11)
- PHF20L1 (PHD finger protein 20 like 1)
- TMEM71 (transmembrane protein 71)
- TG (thyroglobulin)
- KCNQ3 (potassium voltage-gated channel subfamily Q member 3)
- MIR1204 (microRNA 1204)
- PVT1 (Pvt1 oncogene)

Low copy number (7):
ATAD1, CFL1P1, KLLN, PTEN, SMA4, NAIP, RAB9BP1

Gene list: MC-IXC
